Organism: Mus musculus
Source: Enrichr library MGI Mammalian Phenotype 2017
Set type: genes associated with a phenotype

Genes (12):
Gabbr2, Chrna4, Slc13a1, Cacna1a, Cacnb4, Myo5a, Lgi1, Sptbn2, Kcnq2, Gabbr1, Scn1a, Arx

Set: MP:0003996 clonic seizures
